# MDFI

Organism: Homo sapiens
Source: Harmonizome dataset Pathway Commons Protein-Protein Interactions
Set type: interacting protein
Association: protein-protein associations from low-throughput or high-throughput protein-protein interaction data
Measurement: association by data aggregation

MyoD family inhibitor. This protein is a transcription factor that negatively regulates other myogenic family proteins. Studies of the mouse homolog, I-mf, show that it interferes with myogenic factor function by masking nuclear localization signals and preventing DNA binding. Knockout mouse studies show defects in the formation of vertebrae and ribs that also involve cartilage formation in these structures. [provided by RefSeq, Jul 2008] (NCBI Entrez Gene Database, 4188)

Genes (139):
CBFA2T2 CBX2 CNNM3 MACIR CRX DDX19A LMO3 ZNF440 SPG7 METTL17 AVPI1 LRCH4 EIF4E2 ATN1 TAP1 NDUFA7 TGIF1 DHRS1 HOXB9 AP5Z1 CHIC2 GDF15 NTAQ1 CRY1 CCER1
FBXL18 TRPC1 C8orf33 DNPEP KIF1A NEU4 ZNF607 EBI3 AKAP17A FAM27E3 RFX2 AQP1 B3GNT9 MYOG KIAA0408 INTS11 HOXA1 AQP5 IQUB ZNF670 TSC2 ZNF707 ZNF490 ZNF101 ATP6V0C
ENKD1 FBXW5 CYBA MCM5 PRKAB2 AASDHPPT ZBTB25 WDFY3 APLN TRAF3IP2 SLC35D4 FAM124B DKK1 FES CFAP206 EWSR1 PTPMT1 ABHD17A SLC33A2 PGLS CATSPER1 CLPB LRRN4 ZNF646 TRPV6
PIN1 ILF3 MYF5 RABL6 NECTIN2 C10orf62 ZNF439 BAALC ZNF679 VPS72 GNAI2 CCDC120 PDGFB CCDC33 MVP CCDC116 ATG12 ZNF559 HTR1B LASP1 ETNK2 HNRNPLL SIX1 FASTK OTX1
BAHD1 DBF4B SLC35A2 ZNF764 HNF4A SLC25A10 CDC42EP1 DCAF8 MYOD1 TIE1 ZNF136 SPMAP2 ZBTB24 ZNF417 C8orf48 SFI1 HEYL DUSP6 REX1BD NR1H2 FZD9 NPDC1 ZNF205 ZNF426 SERF2
SLC9A1 ODAD4 TINAGL1 PBXIP1 THAP7 ATXN7L2 PHLDA1 UBC ZNF581 TCF3 ZNF408 USP6 GPRIN2 KANSL1

Link: http://www.ncbi.nlm.nih.gov/gene/4188
